microRNA set: monoatomic ion channel complex (GO:0034702)
Species: Homo sapiens
Database: miEAA, GO Annotations indirect mature

microRNAs (62):
- hsa-let-7b-5p
- hsa-let-7e-5p
- hsa-miR-1-3p
- hsa-miR-124-3p
- hsa-miR-1250-3p
- hsa-miR-1304-3p
- hsa-miR-1305
- hsa-miR-1306-5p
- hsa-miR-1307-3p
- hsa-miR-133a-3p
- hsa-miR-149-5p
- hsa-miR-181a-5p
- hsa-miR-181b-5p
- hsa-miR-181c-5p
- hsa-miR-181d-5p
- hsa-miR-184
- hsa-miR-191-5p
- hsa-miR-192-5p
- hsa-miR-193b-3p
- hsa-miR-204-3p
- hsa-miR-208a-5p
- hsa-miR-208b-5p
- hsa-miR-26b-5p
- hsa-miR-30a-5p
- hsa-miR-30b-5p
- hsa-miR-30c-5p
- hsa-miR-30d-5p
- hsa-miR-30e-5p
- hsa-miR-3153
- hsa-miR-320e
- hsa-miR-330-3p
- hsa-miR-335-5p
- hsa-miR-33a-5p
- hsa-miR-3529-3p
- hsa-miR-423-3p
- hsa-miR-4284
- hsa-miR-4292
- hsa-miR-4308
- hsa-miR-454-3p
- hsa-miR-4638-5p
- hsa-miR-4646-5p
- hsa-miR-4668-5p
- hsa-miR-4694-3p
- hsa-miR-4719
- hsa-miR-4772-3p
- hsa-miR-4778-3p
- hsa-miR-4804-5p
- hsa-miR-498-5p
- hsa-miR-548ao-5p
- hsa-miR-548ax
- hsa-miR-578
- hsa-miR-607
- hsa-miR-615-3p
- hsa-miR-643
- hsa-miR-6715a-3p
- hsa-miR-6733-5p
- hsa-miR-6739-5p
- hsa-miR-6741-3p
- hsa-miR-6791-5p
- hsa-miR-6890-3p
- hsa-miR-7113-3p
- hsa-miR-889-3p
